Organism: Homo sapiens
Source: ChEA3 tissue library, pancreas
Content: genes co-expressed with the factor in samples of this tissue

Co-expressed genes (300):
MAPK12, SUSD2, RP4-576H24.5, ZNF488, AP002414.1, TOX2, TCFL5, MGAT5B, TAP2, TAP1, LGALS9B, TCF19, RP11-281P11.1, ZBTB12, MME, IFITM1, MAGEB6, FOXM1, CTD-2537I9.19, NUP210P3, TEX36, LRRC71, RP4-663N10.3, TNFSF9, CGREF1,
STS, AGPAT1, BPI, ACER3, TEAD4, GTF2H4, RP11-703I16.2, RP11-551L14.7, MYBL2, PPM1F, MTHFD1, TP53, PRRC2A, DUXAP2, ZIC2, TSSK5P, SUSD5, GART, DCAF4, RP11-125O5.2, SCGB3A2, C13orf42, SLCO1B7, PSMB8, DONSON,
LY6K, RFWD3, SMARCD2, IFI27, ADRB2, RP11-989E6.13, SOX7, CDC25B, NCAPD2, DDX60L, RP1-137F1.3, TAS2R2, RP11-598D12.4, OTX1, RP4-663N10.2, RP1-97D16.1, SIX1, EN2, RTP2, NT5E, SMURF2, TGM2, COL13A1, BORA, NEMP2,
RP11-22B23.2, PPT2, SLC1A7, RP11-789L4.1, RP11-109N23.6, SIX4, ERCC2, TRIM25, STMN3, FANCG, COTL1, SAE1, ACOT7, RP11-754I20.1, CACNG6, WARS1, E2F8, PLK1, RP11-545J16.1, OSCAR, BNIP3P11, RP11-341B24.3, TRAP1, TPD52L2, BDNF,
TOP2A, LRRK1, VIPR1, GTSE1, CLIC1, DCBLD2, NLE1, CDCA7, LBR, NRM, SHCBP1, LGALS1, IL9RP3, POGLUT3, ESPL1, E2F7, PHF19, BCAR3, ERI1, TK1, RP11-551L14.8, ATF6B, HCN2, RP11-565P22.6, IFNWP19,
MGAT2, CTD-2318O12.1, RACGAP1, PLBD1, LRRC37A6P, DRGX, TROAP, MCM10, CCNF, SLCO1B3, FADS1, PLA2G3, NCAPH, BTN2A3P, ENTREP3, AHCY, AURKA, LMNB2, DHH, BMPER, ZW10, CALB2, PRDM8, DKK1, TUBB,
E2F1, CDC6, RP11-313M3.1, NCAPG2, COX6CP2, ASIC1, KIFC1, MCTS2, EMP1, ADAM11, RAET1K, PRMT5, INSYN2B, PRNP, RP3-468K18.6, KAZALD1, CENPO, DSN1, CDT1, FKBPL, RP11-1166P10.1, DARS2, SLC48A1, DLX1, KIF18A,
HRCT1, OVOL3, DUSP5P1, ETV5, RAD54L, NAT10, CIT, DNAAF5, CDCA4, MRGBP, TRIM65, CALHM1, MFAP5, OAS2, IRAK1, CKAP2, RCOR1, DHRS11, CYBRD1, ZIC5, MYOF, DHX16, MTBP, NXNP1, CTD-3199J23.6,
COX4I1P2, TMEM185B, SLCO1B1, SH3TC2, IFNWP2, PRR11, CSNK2B, KCNJ12, ACACA, HDGF, MCM3, MCM4, UHRF1, TEX19, RPL38P1, TEX22, SLC38A1, PFAS, CDCA5, HOXA11, DTL, INCENP, UBQLN4, LYZL4, CABLES2,
LTB4R2, ANAPC1, HASPIN, CAD, CDK1, LPCAT2, VARS1, AFAP1, RP11-216L13.21, LPAR1, ISG15, KIF18B, EME1, SACK1D, FEN1, CCRL2, DIAPH3, EPOP, SUZ12, SH3RF3, WDHD1, EZH2, NUP93, NELFE, ZNF861P,
MCM2, EXO1, CKAP2L, C8orf74, IL1B, SPAG5, TTI1, DNMT1, HJURP, DBF4B, LBX2, MCIDAS, PAQR4, RELT, LRRC8E, CDCA7L, MASTL, PHB2, SEMA3C, KIF11, CAV1, TTLL12, DNAJA3, RTL10, NSMAF,
IPO4, SNX18P7, RP11-667M19.9, ZNF530, ING1, MYO19, DDX12P, DASS-397D15.4, KISS1, PPP1CA, TMEM171, CDCA2, H2BP2, TYMS, FANCE, DUSP4, CDC20, PHLDA1, PODXL, AC243687.1, SLC20A1, SEPHS1, SPC24, ADSS2, PPM1G

Transcription factor: HOXD12 (homeobox D12)
